xinactivation
Homo sapiens, Harmonizome dataset GeneRIF Biological Term Annotations

Set type: biological term
Association: gene-biological term associations from literature-supported statements describing functions of genes
Measurement: association by literature curation

Genes (16):
PRPS1, IDS, DMD, OFD1, CYBB, CTCF, TSIX, AVPR2, SLC16A2, CD40LG, H1-4, HSD17B10, FMR1, PHF6, MECP2, ABCD1
